Set: ERK2 activation
Species: Homo sapiens
Database: Harmonizome dataset Reactome Pathways 2014
Set type: pathway

Genes (9):
- IL6 (interleukin 6)
- IL6R (interleukin 6 receptor)
- IL6ST (interleukin 6 cytokine family signal transducer)
- JAK1 (Janus kinase 1)
- JAK2 (Janus kinase 2)
- MAP2K2 (mitogen-activated protein kinase kinase 2)
- MAPK1 (mitogen-activated protein kinase 1)
- PTPN11 (protein tyrosine phosphatase non-receptor type 11)
- TYK2 (tyrosine kinase 2)
